Gene list: magea11
Organism: Homo sapiens
Source: Harmonizome dataset GeneRIF Biological Term Annotations
Set type: biological term
Association: gene-biological term associations from literature-supported statements describing functions of genes
Measurement: association by literature curation
melanoma antigen family A11. This gene is a member of the MAGEA gene family. The members of this family encode proteins with 50 to 80% sequence identity to each other. The promoters and first exons of the MAGEA genes show considerable variability, suggesting that the existence of this gene family enables the same function to be expressed under different transcriptional controls. The MAGEA genes are clustered at chromosomal location Xq28. They have been implicated in some hereditary disorders, such as dyskeratosis congenita. Two transcript variants encoding different isoforms have been found for this gene. [provided by RefSeq, Jul 2008] (NCBI Entrez Gene Database, 4110)

Genes (5):
AR, E2F1, MAGEA11, MAGEA9, RBL1
